L-lactate oxidase activity
Arabidopsis thaliana, Gene Ontology annotations

Catalysis of the reaction: (S)-lactate + O2 = pyruvate + H2O2.

Identifier: GO:0120572
Parent terms: is a (S)-2-hydroxy-acid oxidase activity
Aspect: molecular function
Evidence codes: EXP inferred from experiment; IEA electronic annotation

Genes annotated directly (2):
- GOX2 (Aldolase-type TIM barrel family protein): enables, EXP PMID:21828292; IEA
- HAOX1 (Aldolase-type TIM barrel family protein): enables, EXP PMID:24408912; IEA
